# Hyperhomocysteinemia Induced Thrombophilia

Organism: Homo sapiens
Source: Enrichr library Elsevier Pathway Collection
Set type: genes taking part in a curated pathway
Resource: http://www.transgene.ru/disease-pathways/

Genes (13):
ANXA2, F3, PLAT, PLG, DHFR, SERPINC1, MTHFR, MTHFD1, TYMS, PROC, MTR, THBD, CBS
